Organism: Homo sapiens
Source: miEAA, miRTarBase mature

microRNAs (2):
hsa-let-7c-5p hsa-miR-26b-5p

microRNA set: HSF1
